Set: vasculogenic
Species: Homo sapiens
Database: Harmonizome dataset GeneRIF Biological Term Annotations
Set type: biological term
Association: gene-biological term associations from literature-supported statements describing functions of genes
Measurement: association by literature curation

Genes (36):
- BSG (basigin (Ok blood group))
- TOX4 (TOX high mobility group box family member 4)
- PIK3CA (phosphatidylinositol-4,5-bisphosphate 3-kinase catalytic subunit alpha)
- PROM1 (prominin 1)
- PRKCA (protein kinase C alpha)
- ERBB2 (erb-b2 receptor tyrosine kinase 2)
- MTHFR (methylenetetrahydrofolate reductase)
- KDR (kinase insert domain receptor)
- LGALS3 (galectin 3)
- MIR124-3 (microRNA 124-3)
- ABCB5 (ATP binding cassette subfamily B member 5)
- LAMC2 (laminin subunit gamma 2)
- EPHA2 (EPH receptor A2)
- SNAI2 (snail family transcriptional repressor 2)
- TGM2 (transglutaminase 2)
- GNB3 (G protein subunit beta 3)
- CDH5 (cadherin 5)
- HIF1A (hypoxia inducible factor 1 subunit alpha)
- PXN (paxillin)
- FLT1 (fms related receptor tyrosine kinase 1)
- VEGFA (vascular endothelial growth factor A)
- BCL2 (BCL2 apoptosis regulator)
- PECAM1 (platelet and endothelial cell adhesion molecule 1)
- NGFR (nerve growth factor receptor)
- SPP1 (secreted phosphoprotein 1)
- ETS1 (ETS proto-oncogene 1, transcription factor)
- NRP1 (neuropilin 1)
- EPAS1 (endothelial PAS domain protein 1)
- MIR124-2 (microRNA 124-2)
- PTK2 (protein tyrosine kinase 2)
- MMP2 (matrix metallopeptidase 2)
- AMOTL1 (angiomotin like 1)
- ID2 (inhibitor of DNA binding 2)
- TWIST1 (twist family bHLH transcription factor 1)
- MIR124-1 (microRNA 124-1)
- HSPB1 (heat shock protein family B (small) member 1)
